# Fibrillin family (FBN)

Organism: Homo sapiens
Source: HGNC gene groups

References: PMID:22921888.

Members (3):
- FBN1 (fibrillin 1)
- FBN2 (fibrillin 2)
- FBN3 (fibrillin 3)

Identifier: HGNC group 1888
